# Wolfram syndrome

Organism: Drosophila melanogaster
Source: Alliance of Genome Resources disease annotations
Evidence codes: IEA electronic annotation

A syndrome that is characterized by diabetes mellitus, optic atrophy, and deafness.

Associated genes (2):
- wfs1 (wolfram syndrome 1): implicated via orthology, IEA based on WFS1 (Hsa)
- mt:ND1 (mitochondrial NADH-ubiquinone oxidoreductase chain 1): implicated via orthology, IEA based on MT-ND1 (Hsa)

Further genes annotated to more specific terms (1):
- Cisd2 (CDGSH iron sulfur domain 2)

Identifier: DOID:10632
Synonyms: diabetes insipidus and mellitus with optic atrophy and deafness; diabetes insipidus, diabetes mellitus, optic atrophy, and deafness; DIDMOAD; DIDMOAD syndrome; DIDMOADUD; WFS
Parent terms: is a Deaf-Blind Disorders; is a Hereditary Optic Atrophies; is a diabetes insipidus; is a type 1 diabetes mellitus
Child terms with annotated genes: autosomal dominant Wolfram syndrome (1); Wolfram syndrome 1 (1); Wolfram syndrome 2 (1)
